Brain Diseases
Homo sapiens, Harmonizome dataset HuGE Navigator Gene-Phenotype Associations

Set type: phenotype
Association: gene-phenotype associations by automated GWAS curation
Measurement: genetic association by text-mining

Genes (28):
APOBEC3A, APOBEC3B, APOE, COL4A1, CRHR1, CST3, CYP11B2, EIF2B1, EIF2B2, EIF2B3, EIF2B4, EIF2B5, F2, F5, GSTM1, GSTT1, HMOX1, JAG1, LTA, MAPT, MECP2, MTHFR, NRXN3, POMT1, POMT2,
PON1, TREM2, TYROBP
